Disease: nephronophthisis 13
Species: Homo sapiens
Database: Rat Genome Database disease ontology annotations
Description: A nephronophthisis that has material basis in homozygous or compound heterozygous mutation in the WDR19 gene on chromosome 4p14.
Identifier: DOID:0111121
Synonyms: NPHP13
Parent terms: is a nephronophthisis
Evidence codes: IAGP association of genotype and phenotype

Genes annotated directly (1):
- WDR19 (WD repeat domain 19): IAGP from ClinVar; IAGP from OMIM; IAGP from ClinVar PMID:16199547; 5 more
